RPS6KB1 (ribosomal protein S6 kinase B1)
Homo sapiens, KEA3, prePPI library

Content: binding partners predicted by PrePPI

Interacting proteins (1677):
AAAS, AAK1, AAMP, AANAT, ABI1, ABI2, ABI3, ABL1, ABL2, ABTB2, ACACA, ACAP2, ACE, ACER3, ACIN1, ACSL3, ACSL4, ACTA1, ACTC1, ACTL6A, ACTR2, ACTR3, ACVR1, ACVR1B, ACVR1C,
ACVR2A, ACVR2B, ACVRL1, ADAM10, ADAM17, ADAM9, ADCY1, ADCY8, ADGRV1, ADNP, ADORA2A, ADRA1A, ADRB1, ADRB2, AFF4, AFG3L2, AGER, AGFG1, AGGF1, AGO2, AGRN, AGT, AKAP1, AKAP5, AKIRIN2,
AKT1, AKT1S1, AKT2, AKT3, AKTIP, ALDOA, ALDOB, ALMS1, ALS2, AMHR2, AMPH, ANAPC10, ANAPC2, ANAPC4, ANG, ANK3, ANKHD1, ANKK1, ANKRD12, ANKRD13C, ANKRD17, ANKRD44, ANKRD49, ANKRD50, ANKRD52,
ANKRD63, ANLN, ANXA7, AP2A1, AP2B1, AP3D1, AP3S1, APC, APP, APPL1, AQP2, AR, ARAF, ARFGAP1, ARHGAP5, ARHGEF11, ARID5B, ARIH2, ARX, ASB7, ASCL1, ASNS, ASPH, ASZ1, ATF1,
ATG16L1, ATG3, ATG5, ATL2, ATM, ATP1A1, ATP1A2, ATP2A1, ATP6V0E1, ATP7A, ATR, ATRN, ATXN1, AURKA, AURKB, AURKC, AXL, BAG3, BAG4, BAIAP2, BARD1, BARHL2, BBS2, BCAP31, BCAR1,
BCAT1, BCHE, BCKDHB, BCL2, BCL2L1, BCL3, BCLAF1, BDNF, BECN1, BIRC2, BIRC5, BIRC6, BMI1, BMP10, BMP2, BMP4, BMPR1A, BMPR1B, BMPR2, BMX, BOC, BOLL, BOP1, BPHL, BRAF,
BRCA1, BRCA2, BRCC3, BRD2, BRF1, BRMS1L, BRSK1, BRSK2, BTG1, BTG2, BTG3, BTK, BTRC, BUB1, BUB1B, BUB3, CA9, CAB39, CAB39L, CABLES1, CABLES2, CACNA1A, CACNA1G, CACNA1S, CALCRL,
CALR, CALU, CAMK1, CAMK1D, CAMK1G, CAMK2A, CAMK2B, CAMK2D, CAMK2G, CAMK4, CAMKK1, CAMKK2, CAMKV, CAMTA2, CAND1, CANX, CAPN1, CASK, CASP6, CASP8, CASP8AP2, CASQ2, CAV3, CBLB, CBLL1,
CCDC47, CCDC88A, CCKBR, CCL2, CCN2, CCNA1, CCNA2, CCNB1, CCNC, CCND1, CCND2, CCND3, CCNE1, CCNE2, CCNF, CCNG1, CCNG2, CCNI, CCNJ, CCNK, CCNT1, CCNT2, CCNY, CCT5, CD27,
CD28, CD2AP, CDC16, CDC23, CDC25A, CDC27, CDC34, CDC37, CDC42, CDC42BPA, CDC42BPB, CDC7, CDH1, CDH13, CDH4, CDK1, CDK10, CDK11A, CDK11B, CDK12, CDK13, CDK14, CDK16, CDK17, CDK2,
CDK20, CDK3, CDK4, CDK5, CDK5R1, CDK5R2, CDK6, CDK7, CDK8, CDK9, CDKL1, CDKL2, CDKL3, CDKL4, CDKN1A, CDKN1B, CDKN2A, CDKN2AIP, CDKN2C, CDKN2D, CDKN3, CDO1, CEBPA, CELF1, CELF4,
CELSR1, CELSR2, CEP43, CEP57, CEP76, CERT1, CETN2, CFL1, CHD7, CHEK1, CHEK2, CHIA, CHMP1A, CHRFAM7A, CHRNA1, CHRNA7, CHRNB2, CHRNB4, CHRND, CHST10, CHUK, CIAO1, CILK1, CIRBP, CISH,
CIT, CKS1B, CKS2, CLEC3B, CLEC7A, CLK1, CLK2, CLK3, CLK4, CLN3, CLN8, CLOCK, CLPB, CLTC, CNR2, COASY, COL1A1, COLEC12, COPA, COPB1, COQ7, CORO1A, CORO1B, CORO1C, CORO6,
CPB2, CPS1, CRCP, CREB1, CREBBP, CREBZF, CRH, CRK, CRKL, CRYAB, CSDE1, CSNK1A1, CSNK1A1L, CSNK1D, CSNK1E, CSNK1G1, CSNK1G3, CSNK2A1, CSNK2A2, CSNK2A3, CSNK2B, CTCF, CTIF, CTNNA1, CTNNB1,
CTR9, CTSB, CUL1, CUL2, CUL3, CUL4A, CUL5, CXADR, CXCL10, CYBA, CYLD, CYP1A1, DAG1, DAPK1, DAPK2, DAPK3, DARS1, DAZ1, DAZL, DBF4, DBH, DCAF7, DCC, DCLK1, DCLK2,
DCLK3, DDIT3, DDR2, DDX1, DDX3X, DDX42, DDX5, DENR, DEPTOR, DGCR8, DGKZ, DHX29, DHX9, DICER1, DIPK1A, DLD, DLG1, DLG4, DMBX1, DMD, DMPK, DNAAF2, DNAJA1, DNAJA2, DNAJA4,
DNAJB4, DNAJC2, DNER, DOCK7, DPPA4, DPYSL2, DRD1, DRD2, DRD3, DRD5, DSCAM, DTL, DTNA, DUSP1, DUSP3, DYRK1A, DYRK1B, DYRK2, DYRK3, DYRK4, DZIP1, E2F3, E2F4, E2F6, EDEM3,
EDN1, EEF1A1, EEF1A2, EEF2K, EFL1, EGFR, EIF1, EIF1AD, EIF1AX, EIF1B, EIF2A, EIF2AK1, EIF2AK2, EIF2AK3, EIF2AK4, EIF2B1, EIF2B2, EIF2B3, EIF2B4, EIF2B5, EIF2D, EIF2S1, EIF2S2, EIF2S3, EIF3A,
EIF3B, EIF3C, EIF3D, EIF3E, EIF3F, EIF3G, EIF3H, EIF3I, EIF3J, EIF3K, EIF3L, EIF3M, EIF4A2, EIF4A3, EIF4B, EIF4E, EIF4E2, EIF4E3, EIF4EBP1, EIF4EBP2, EIF4G1, EIF4G2, EIF4G3, EIF4H, EIF5,
EIF5A, EIF5A2, EIF5AL1, EIF5B, ELANE, ELAVL1, EML4, ENO1, ENSA, EP300, EPB41L5, EPHA1, EPHA2, EPHA3, EPHB2, EPHB6, EPO, EPRS1, EPS8, ERBB2, ERBB3, ERBB4, ERCC6, ERCC8, ERN1,
ERN2, ESR1, ESR2, ETF1, EXOC2, EXOSC4, EXTL3, EZR, F10, F2R, F3, F7, FBXO5, FBXW11, FBXW7, FEM1B, FEM1C, FER, FGF10, FGF16, FGF2, FGF9, FGFR1, FGFR2, FGFR3,
FGFR4, FGFRL1, FGR, FKBP1A, FKBP1B, FKBP4, FLT1, FLT3, FLT4, FMR1, FNDC3A, FOS, FOXA1, FOXO1, FOXO3, FRK, FRS2, FUT8, FXN, FXR1, FYN, FZR1, G3BP2, GAA, GAB1,
GAB2, GABBR1, GABPB1, GAK, GALR3, GATA3, GATA4, GCLC, GCN1, GDAP1, GDF9, GFI1, GGNBP2, GHR, GIP, GJA1, GLI1, GLI3, GLRX2, GLRX3, GLS, GLUL, GM2A, GMCL1, GNA11,
GNA13, GNA15, GNAI1, GNAI2, GNAI3, GNAL, GNAO1, GNAQ, GNAS, GNAT3, GNB1, GNB2, GNB3, GNB4, GOLGA4, GOLPH3, GOLT1B, GOPC, GPAM, GPAT3, GPD1L, GPR132, GPR83, GRB10, GRB14,
GRB2, GRIN1, GRIN2B, GRK1, GRK2, GRK3, GRK4, GRK5, GRK6, GRK7, GRPR, GSK3A, GSK3B, GSN, GSPT1, GSS, GTF2B, GTF2F1, GTF2H1, GTPBP4, GUCY2C, HACE1, HBEGF, HBP1, HBS1L,
HCFC1, HCK, HCRTR2, HDAC1, HDAC2, HDAC3, HDAC4, HDAC5, HDAC6, HDAC9, HECTD1, HEMK2, HERC4, HERPUD2, HEXIM1, HEY2, HHEX, HIF1A, HINFP, HIPK1, HIPK2, HIPK3, HIPK4, HLCS, HMGB1,
HMGB2, HMGCS1, HNF1A, HNRNPD, HNRNPH1, HNRNPK, HNRNPU, HOMER1, HOOK1, HOXA13, HRAS, HRH3, HSF1, HSF2, HSP90AA1, HSP90AB1, HSPA2, HSPA4, HSPA5, HSPA9, HSPB1, HSPB3, HSPB7, HSPB8, HSPD1,
HSPH1, HTATSF1, HTR1B, HTR2A, HTT, HUS1, IARS1, IBTK, ID4, IDE, IER5, IFNG, IGBP1, IGF1, IGF1R, IGF2, IGF2R, IGFBP1, IGFBP2, IGFBP3, IGFBP5, IGFBP7, IGSF8, IKBKB, IKBKE,
IKZF1, IL12A, IL12B, IL16, IL1A, IL1B, IL26, IL6, IL6R, IL6ST, ILK, ING3, INHBA, INPP5D, INPPL1, INS, INSR, INSRR, INTS13, IPO7, IRAK1, IRAK2, IRAK3, IRS1, IRS2,
ISLR2, ITCH, ITGA2, ITGA5, ITGA8, ITGB3, ITK, ITPR1, ITSN1, JAK1, JAK2, JUN, KALRN, KAT2A, KAT2B, KAT6A, KCNB2, KCNJ3, KCNJ6, KDR, KHDRBS1, KIR3DL1, KIT, KLHL41, KLK8,
KMT2E, KNL1, KNTC1, KPNA1, KPNA2, KRAS, KRIT1, KSR1, LARP4, LARS1, LATS1, LATS2, LCK, LCP1, LEF1, LHX4, LHX8, LIMK1, LIMK2, LIN28A, LMCD1, LMNA, LMTK2, LRRK2, LSM11,
LSM14A, LSM14B, LUC7L, LXN, LYN, LYST, LZIC, MACF1, MAD2L1, MADD, MAGOH, MAK, MAP1B, MAP2K1, MAP2K2, MAP2K3, MAP2K4, MAP2K5, MAP2K6, MAP2K7, MAP3K1, MAP3K10, MAP3K11, MAP3K12, MAP3K13,
MAP3K14, MAP3K19, MAP3K2, MAP3K20, MAP3K21, MAP3K3, MAP3K4, MAP3K5, MAP3K7, MAP3K8, MAP4K1, MAP4K2, MAP4K3, MAP4K4, MAP4K5, MAPK1, MAPK10, MAPK11, MAPK12, MAPK13, MAPK14, MAPK15, MAPK3, MAPK6, MAPK8,
MAPK9, MAPKAP1, MAPKAPK2, MAPKAPK3, MAPKAPK5, MAPRE1, MAPT, MARK1, MARK2, MARK3, MARK4, MAST1, MAST2, MAST3, MAST4, MASTL, MATK, MATR3, MAX, MB, MBNL1, MBNL3, MCC, MDM2, MED1,
MELK, MEOX2, MERTK, MFN2, MGST1, MIA3, MIB1, MINK1, MKNK1, MKNK2, MLST8, MMP14, MMP3, MMS19, MNAT1, MNX1, MOB1B, MORC3, MORF4L2, MOS, MRPL19, MRPL30, MRPL35, MRPL45, MRPL47,
MRPL49, MRTFB, MSH2, MSH6, MST1R, MSTN, MTBP, MTIF2, MTIF3, MTOR, MTPN, MUSK, MXD1, MYBPH, MYC, MYCBP2, MYH6, MYL3, MYL4, MYL9, MYLK, MYLK2, MYOD1, MYOF, MYSM1,
NAA35, NAP1L1, NBN, NCBP1, NCBP2, NCF1B, NCK1, NCK2, NCOA3, NCOA5, NCS1, NDC80, NECTIN2, NEDD1, NEDD4, NEDD4L, NEDD9, NEK1, NEK10, NEK11, NEK2, NEK3, NEK4, NEK5, NEK6,
NEK7, NEK8, NEK9, NETO1, NEU2, NEURL1, NF1, NF2, NFATC1, NFKB1, NFKBIA, NGF, NGFR, NIBAN1, NIM1K, NIPBL, NKTR, NKX2-5, NKX2-6, NLK, NMRK2, NOG, NOL8, NOS1, NOS3,
NOTCH1, NOTCH2, NOTCH3, NOX1, NPAT, NPHP1, NPR1, NPY5R, NR0B2, NR1I2, NR2F2, NR4A2, NR4A3, NRAS, NRBP1, NRBP2, NRCAM, NRDC, NRG1, NRP1, NTAN1, NTF4, NTN1, NTRK1, NTRK2,
NTRK3, NUAK1, NUAK2, NUDC, NUDCD2, NUP43, NUSAP1, OGA, OGT, OPA1, OSGIN2, OSTF1, OXSR1, OXT, OXTR, P2RX4, P2RX7, P2RY12, P2RY2, P2RY4, P2RY6, PA2G4, PABPC1, PABPC4, PAFAH1B1,
PAFAH1B2, PAICS, PAIP1, PAIP2, PAIP2B, PAK1, PAK2, PAK3, PAK4, PAK5, PAK6, PARD6B, PARN, PARP1, PAX7, PBK, PCNA, PDCD4, PDE3A, PDE5A, PDGFA, PDGFB, PDGFRA, PDGFRB, PDIK1L,
PDK1, PDPK1, PDPK2P, PEAK1, PEBP1, PELI1, PEMT, PEX13, PEX2, PEX5, PEX7, PFKFB1, PFKFB2, PGAM2, PGGT1B, PHIP, PHKG1, PHKG2, PHLDA3, PHLPP1, PHLPP2, PI4KA, PI4KAP2, PI4KB, PIAS1,
PIK3C2A, PIK3C2B, PIK3C3, PIK3CA, PIK3CB, PIK3CD, PIK3CG, PIK3R1, PIK3R2, PIK3R3, PIK3R4, PIM1, PIM2, PIM3, PIN1, PINK1, PITX1, PIWIL1, PIWIL2, PKD2, PKDCC, PKIA, PKMYT1, PKN1, PKN2,
PKN3, PLA2G4A, PLAA, PLAT, PLAU, PLCB1, PLCE1, PLCG2, PLD1, PLD2, PLEKHA1, PLK1, PLK2, PLK3, PLK4, PLS1, PLS3, PLXNA3, PNCK, POLA1, POLB, POLDIP3, POLE, POLR3E, POMK,
PPARG, PPARGC1A, PPARGC1B, PPM1A, PPM1D, PPP1CC, PPP1R12A, PPP1R12B, PPP1R13B, PPP1R15B, PPP1R9A, PPP1R9B, PPP2CA, PPP2CB, PPP2R1A, PPP2R2A, PPP2R2B, PPP2R5C, PPP3CA, PPP3R1, PPP5C, PPP6C, PPWD1, PRAG1, PRDM2,
PRDX3, PRKAA1, PRKAA2, PRKAB1, PRKACA, PRKACB, PRKACG, PRKAG1, PRKAR1A, PRKAR1B, PRKAR2A, PRKAR2B, PRKCA, PRKCB, PRKCD, PRKCE, PRKCG, PRKCH, PRKCI, PRKCQ, PRKCZ, PRKD1, PRKD2, PRKD3, PRKDC,
PRKG1, PRKG2, PRKX, PRKY, PRLR, PRMT5, PRMT7, PROX1, PRP4K, PRPF19, PSEN1, PSEN2, PSKH1, PSKH2, PSMA1, PSMA2, PSMA3, PSMA4, PSMA5, PSMA6, PSMB6, PSMB7, PSMC1, PSMC2, PSMC5,
PSMC6, PSMD1, PSMD10, PSMD11, PSMD12, PSMD14, PSMD2, PSMD3, PSMD4, PSMD6, PSMD7, PSPH, PTEN, PTK2, PTK2B, PTK6, PTPN1, PTPN11, PTPN2, PTPRN, PTRH2, PUM1, PUM2, PXK, PYM1,
QKI, RAB11A, RAB18, RAB1A, RAB3A, RAB5A, RAB6A, RAB6B, RAB6C, RABL3, RAC1, RAC2, RAD18, RAD21, RAD23B, RAD50, RAF1, RAG2, RAPGEF2, RARA, RASA1, RASGRF1, RB1, RB1CC1, RBBP4,
RBBP5, RBBP7, RBM27, RBM3, RBM8A, RBP4, RBPJ, RBPMS, RBX1, RCAN1, RCC1, RCHY1, RCOR1, REC8, RELA, REPS1, RET, REV1, RFC3, RFC4, RFWD3, RHEB, RHEBL1, RHOA, RHOB,
RHOC, RHOQ, RHOT1, RHOU, RICTOR, RINT1, RIOK1, RIOK2, RIOK3, RIPK1, RIPK2, RIPK3, RNASEL, RND3, RNF139, RNF14, RNF168, RNF4, RNF6, ROCK1, ROCK2, ROR1, ROR2, ROS1, RPL17,
RPL24, RPL27A, RPL4, RPL5, RPS11, RPS15A, RPS17, RPS19, RPS3, RPS3A, RPS4X, RPS5, RPS6, RPS6KA1, RPS6KA2, RPS6KA3, RPS6KA4, RPS6KA5, RPS6KA6, RPS6KB1, RPS6KB2, RPS6KC1, RPS6KL1, RPTOR, RRAGC,
RRAS2, RSF1, RSKR, RSL1D1, RTKN, RTN4, RXRA, RYK, RYR2, SAMD4A, SART1, SBDS, SBK2, SCAI, SCAP, SCARA5, SCFD1, SCO1, SCYL1, SCYL2, SCYL3, SECISBP2, SELENOS, SELENOT, SEMA3A,
SEMA3F, SEMA4F, SEPSECS, SEPTIN2, SETD2, SETDB1, SFN, SGK1, SGK3, SH2B2, SH3D19, SH3GLB1, SH3PXD2B, SHC1, SHC3, SHH, SIAH1, SIK1, SIK2, SIK3, SIN3A, SIRT1, SIRT2, SIX1, SIX4,
SIX5, SKI, SKIL, SKP1, SKP2, SLC12A2, SLC24A2, SLC25A36, SLC30A4, SLC7A1, SLC7A3, SLC8A1, SLIT2, SLK, SLMAP, SLTM, SMAD1, SMAD2, SMAD3, SMAD4, SMAD6, SMAD7, SMAP1, SMARCA4, SMARCC1,
SMC1A, SMC3, SMURF1, SNAP25, SNCA, SNIP1, SNRK, SNX27, SOCS1, SOCS2, SOCS3, SOCS4, SOCS5, SOCS6, SOCS7, SOD1, SON, SOS1, SOX15, SOX2, SOX30, SOX8, SOX9, SP1, SP100,
SPAG5, SPAG9, SPEG, SPIN4, SPP1, SQSTM1, SRC, SRF, SRI, SRP14, SRP19, SRP54, SRP68, SRP72, SRP9, SRPK1, SRPK2, SRSF5, SS18, SSR1, SST, STAC, STAR, STAT1, STAT2,
STAT3, STAT5A, STAT5B, STK11, STK16, STK17A, STK17B, STK24, STK25, STK26, STK3, STK31, STK32B, STK32C, STK33, STK35, STK36, STK38, STK38L, STK39, STK4, STK40, STRADA, STRADB, STRAP,
STRBP, STRN, STRN3, STX12, STX2, STXBP4, SUMO1, SUMO2, SUZ12, SVIL, SYK, SYNCRIP, SYNJ1, TAB2, TAC1, TACR1, TAF1, TAF2, TAF5, TAF9, TAF9B, TAFAZZIN, TAOK1, TAOK2, TAOK3,
TARDBP, TARS1, TBCE, TBCK, TBK1, TBL1X, TBL1XR1, TBP, TBPL1, TBX3, TBX5, TCAP, TCF3, TCF4, TCF7L2, TDRD1, TDRD6, TDRD7, TEC, TEK, TENT4A, TERF1, TERF2, TERT, TESK1,
TESK2, TEX14, TFCP2L1, TFRC, TGFB1, TGFBR1, TGFBR2, TGFBR3, TGM2, TH, THAP1, THBS1, THRA, TICRR, TIE1, TIMP3, TIPARP, TLK1, TLK2, TLN1, TMX1, TNF, TNFRSF12A, TNFRSF1A, TNFSF11,
TNIK, TNK2, TNKS2, TNNC1, TNNC2, TNNI1, TNNI2, TNNI3, TNNI3K, TNNT1, TNNT3, TNRC6A, TNRC6B, TNRC6C, TNS3, TOP1, TOP2A, TOP2B, TOPBP1, TP53, TP53BP2, TPM1, TPM3, TPMT, TPR,
TRAF4, TRAF6, TRDMT1, TRH, TRIB1, TRIB2, TRIB3, TRIM16, TRIM24, TRIM37, TRIO, TRMT6, TRPA1, TRPV4, TRRAP, TSC1, TSC2, TSG101, TSHZ3, TSNAX, TSSK1B, TSSK2, TSSK3, TSSK4, TSSK6,
TTBK2, TTK, TTL, TTN, TUBD1, TULP4, TUT4, TWIST1, TXK, TXNIP, TYMS, U2SURP, UBC, UBD, UBE2A, UBE2B, UBE2D1, UBE2D3, UBE2E1, UBE2I, UBE2K, UBE2L3, UBE2N, UBE3A, UBQLN1,
UBR2, UCN, UHMK1, UHRF2, ULK1, ULK2, ULK3, ULK4, URI1, UROS, USF1, USP14, USP16, USP2, USP22, USP7, USP9X, UTRN, VAPA, VAPB, VARS1, VAV2, VAV3, VCAM1, VCL,
VCP, VDAC1, VEGFA, VEGFB, VLDLR, VPS54, VRK1, VRK2, VRK3, VTN, WAPL, WASL, WBP2NL, WDR11, WDR33, WDR43, WDR44, WDR48, WDR6, WDR7, WDR77, WDTC1, WEE1, WNK1, WNK2,
WNK4, WWP1, XIAP, XPA, XPO1, XRCC5, XRCC6, XRN2, YBX1, YBX3, YES1, YOD1, YWHAE, YWHAQ, YWHAZ, ZAP70, ZBTB16, ZBTB18, ZDHHC13, ZDHHC17, ZFHX3, ZMYND8, ZNF106, ZNF148, ZNF354A,
ZNF830, ZWILCH
